# mRNA Splicing - Major Pathway

Organism: Homo sapiens
Source: Harmonizome dataset Reactome Pathways 2024
Set type: pathway
Association: protein-pathway associations from curated pathways
Measurement: association by literature curation

Genes (204):
ACIN1, ALYREF, AQR, BCAS2, BUD13, BUD31, C9orf78, CACTIN, CASC3, CCAR1, CCDC12, CDC40, CDC5L, CHERP, CRNKL1, CTNNBL1, CWC15, CWC22, CWC25, CWC27, CWF19L2, DDX23, DDX39B, DDX41, DDX42,
DDX46, DDX5, DHX15, DHX16, DHX35, DHX38, DHX8, DHX9, DNAJC8, EFTUD2, EIF4A3, FAM32A, FAM50A, FUS, GCFC2, GPATCH1, GPKOW, GTF2F1, GTF2F2, HNRNPA1, HNRNPA2B1, HNRNPA3, HNRNPC, HNRNPD, HNRNPF,
HNRNPH1, HNRNPH2, HNRNPK, HNRNPL, HNRNPM, HNRNPR, HNRNPU, HSPA8, HTATSF1, IK, ISY1, LENG1, LSM2, LSM3, LSM4, LSM5, LSM6, LSM7, LSM8, LUC7L3, MAGOH, MAGOHB, MFAP1, MTREX, NCBP1,
NCBP2, NKAP, NSRP1, PCBP1, PCBP2, PHF5A, PLRG1, PNN, POLR2A, POLR2B, POLR2C, POLR2D, POLR2E, POLR2F, POLR2G, POLR2H, POLR2I, POLR2J, POLR2K, POLR2L, PPIE, PPIG, PPIH, PPIL1, PPIL2,
PPIL3, PPIL4, PPP1R8, PPWD1, PQBP1, PRCC, PRKRIP1, PRP4K, PRPF18, PRPF19, PRPF3, PRPF31, PRPF38A, PRPF4, PRPF40A, PRPF6, PRPF8, PTBP1, PUF60, RBM10, RBM17, RBM22, RBM25, RBM39, RBM42,
RBM5, RBM7, RBM8A, RBMX, RBMX2, RNF113A, RNPS1, SAP18, SART1, SDE2, SF1, SF3A1, SF3A2, SF3A3, SF3B1, SF3B2, SF3B3, SF3B4, SF3B5, SF3B6, SLU7, SMNDC1, SMU1, SNIP1, SNRNP200,
SNRNP27, SNRNP40, SNRNP70, SNRPA, SNRPA1, SNRPB, SNRPB2, SNRPC, SNRPD1, SNRPD2, SNRPD3, SNRPE, SNRPF, SNRPG, SNRPN, SNU13, SNW1, SRRM1, SRRM2, SRRT, SRSF1, SRSF10, SRSF11, SRSF12, SRSF2,
SRSF3, SRSF4, SRSF5, SRSF6, SRSF7, SRSF8, SRSF9, STEEP1, SUGP1, SYF2, TCERG1, TFIP11, TRA2B, TXNL4A, U2AF1, U2AF1L4, U2AF2, U2SURP, UBL5, UPF3B, USP39, WBP11, WBP4, WDR70, XAB2,
YBX1, YJU2, ZMAT2, ZNF830

Link: https://reactome.org/PathwayBrowser/#/R-HSA-72163
